Organism: Homo sapiens
Source: Gene Ontology annotations
Aspect: biological process
Evidence codes: IEA electronic annotation; ISS sequence or structural similarity

Genes annotated directly (2):
- BMP5 (bone morphogenetic protein 5): involved in, ISS; IEA
- BMP7 (bone morphogenetic protein 7): involved in, ISS; IEA

GO term: neural fold elevation formation
The process in which the lateral borders of the neural plate begin to migrate upwards to form the neural folds, caused by the proliferation of the underlying mesoderm.
Identifier: GO:0021502
Parent terms: is a anatomical structure formation involved in morphogenesis; part of neural fold formation
